Organism: Homo sapiens
Source: MSigDB C2, Enrichment Map gene sets

Genes (10):
- CD80 (CD80 molecule)
- HLA-DRB5 (major histocompatibility complex, class II, DR beta 5)
- HLA-DRB3 (major histocompatibility complex, class II, DR beta 3)
- HLA-DRB4 (major histocompatibility complex, class II, DR beta 4)
- PTPRC (protein tyrosine phosphatase receptor type C)
- FCGR2B (Fc gamma receptor IIb)
- CD40 (CD40 molecule)
- CR1 (complement C3b/C4b receptor 1 (Knops blood group))
- HLA-DRB1 (major histocompatibility complex, class II, DR beta 1)
- CR2 (complement C3d receptor 2)

Pathway: BIOCARTA_BLYMPHOCYTE_PATHWAY
